GO term: pyruvate fermentation to lactate
Species: Homo sapiens
Database: Gene Ontology annotations
Description: The anaerobic chemical reactions and pathways resulting in the breakdown of pyruvate into D-lactate or L-lactate.
Identifier: GO:0019244
Synonyms: lactate anabolism from pyruvate; lactate biosynthetic process from pyruvate; lactate formation from pyruvate; lactate synthesis from pyruvate
Parent terms: is a lactate metabolic process; is a pyruvate fermentation
Aspect: biological process
Evidence codes: IBA biological aspect of ancestor; IDA direct assay; ISS sequence or structural similarity; TAS traceable author statement

Genes annotated directly (5):
- LDHA (lactate dehydrogenase A): involved in, IBA
- LDHAL6A (lactate dehydrogenase A like 6A): involved in, IBA
- LDHAL6B (lactate dehydrogenase A like 6B): involved in, TAS; IBA
- LDHB (lactate dehydrogenase B): involved in, IBA
- LDHC (lactate dehydrogenase C): acts upstream of or within, IDA PMID:35646544; ISS | involved in, IBA
